Gene set: risperidone CTD 00007248
Species: Homo sapiens
Database: Enrichr library DSigDB
Set type: genes related to a drug: targets, kinase assay hits, perturbation signatures and literature links
Resource: http://tanlab.ucdenver.edu/DSigDB/DSigDBv1.0/

Genes (31):
ABCB1, ABCG2, BDNF, CASP3, CASP7, CRH, CYP2D6, CYP3A4, CYP3A5, DRD1, DRD2, DRD3, FSHB, HMGCR, HTR1A, HTR1B, HTR1D, HTR1E, HTR1F, HTR2A, HTR2C, HTR6, HTR7, INHA, INHBB,
INS, KCNH2, MAOA, NR1I2, PRL, SNAP25
